Curated Gene Ontology annotations of one organism
Evidence codes: ISS sequence or structural similarity

mitochondrial inner membrane (cellular component, GO:0005743)
- mt-cyb (Cytochrome b): located in, ISS

Organism: Acipenser sinensis
